Phenotype: abnormal prostate gland development
Species: Mus musculus
Database: Mouse Genome Informatics, Mammalian Phenotype annotations of single-gene genotypes
Description: anomaly in the formation or pattering of the of the prostate gland
Identifier: MP:0009735
Parent terms: is a abnormal prostate gland morphology; is a abnormal reproductive system development; is a abnormal gland development
Child terms with annotated genes: abnormal prostate gland branching morphogenesis (5)

Genes whose perturbation gives this phenotype (4):
- Cdkn1c (cyclin dependent kinase inhibitor 1C): Cdkn1c<tm1Kat>/Cdkn1c<tm1Kat> PMID:10731669
- Fkbp4 (FK506 binding protein 4): Fkbp4<tm1Shou>/Fkbp4<tm1Shou> PMID:17142810
- Nog (noggin): Nog<tm1Amc>/Nog<tm1Amc> PMID:18028901
- Rln1 (relaxin 1): Rln1<tm1Wint>/Rln1<tm1Wint> PMID:12861045

Further genes annotated to more specific terms (5):
Nkx3-1 Trp63 Fgfr2 Hoxa10 Sfrp1
